Ttc14
Mus musculus, miEAA, miRTarBase mature

microRNAs (10):
- mmu-let-7b-5p
- mmu-miR-15a-5p
- mmu-miR-17-5p
- mmu-miR-181a-5p
- mmu-miR-26a-5p
- mmu-miR-291a-5p
- mmu-miR-291b-5p
- mmu-miR-3074-1-3p
- mmu-miR-466l-3p
- mmu-miR-9-5p
